MP_DELAYED_MUSCLE_REGENERATION
Mus musculus, MSigDB 2026.2.Mm, Mammalian Phenotype Ontology

late onset of the renewal, repair, and/or regrowth of muscle tissue following injury or disease

Exact source: MP:0031326

Members (7):
- Ano5 (anoctamin 5)
- Dcaf6 (DDB1 and CUL4 associated factor 6)
- Lemd2 (LEM domain containing 2)
- Myod1 (myogenic differentiation 1)
- Popdc1 (popeye domain cAMP effector 1)
- Snhg15 (small nucleolar RNA host gene 15)
- Trim32 (tripartite motif-containing 32)
